# Symphysis Pubis Dysfunction

Organism: Homo sapiens
Source: Harmonizome dataset DisGeNET Gene-Disease Associations
Set type: disease
Association: gene-disease associations curated from genetic association studies
Measurement: genetic association by data aggregation from genome-wide association and other genetic association studies

Genes (21):
LAMP2, MGAM, SI, HOXA13, KRT7, HOXD13, TAL1, FBLN1, LRRK2, PLA2G6, SNCA, RIMS2, DSC1, PYCARD, MTHFR, ARSD, EVX2, STS, GALC, COL2A1, SCLY

Link: https://www.disgenet.org/browser/0/1/0/C2609259
